Organism: Mus musculus
Source: miEAA, NPInter mature

microRNAs (25):
- mmu-miR-302d-3p
- mmu-miR-582-5p
- mmu-miR-302c-3p
- mmu-miR-128-3p
- mmu-miR-295-3p
- mmu-miR-532-5p
- mmu-miR-296-5p
- mmu-miR-133c
- mmu-miR-149-5p
- mmu-miR-302b-3p
- mmu-miR-346-5p
- mmu-miR-6339
- mmu-miR-325-3p
- mmu-miR-882
- mmu-miR-133b-3p
- mmu-miR-7a-5p
- mmu-miR-6539
- mmu-miR-294-3p
- mmu-miR-93-5p
- mmu-miR-5127
- mmu-miR-3064-5p
- mmu-miR-7b-5p
- mmu-miR-876-5p
- mmu-miR-3085-3p
- mmu-miR-291a-3p

microRNA set: NONMMUG033469
